Organism: Caenorhabditis elegans
Source: WormBase anatomy annotations

Genes expressed here (7):
- smp-2 (Sema domain-containing protein): uncertain, WBPaper00005258
- dpy-11 (Thioredoxin-related transmembrane protein 1): WBPaper00005177
- mab-20 (Semaphorin-2A): WBPaper00003939
- plx-1 (Sema domain-containing protein): WBPaper00005257; WBPaper00013415
- bli-1 (Cuticle collagen bli-1): WBPaper00066976
- grl-26 (Ground-like domain-containing protein): WBPaper00066976
- eff-1 (Protein kinase domain-containing protein): WBPaper00005122

Structure: R8_hyp
Male sensory ray 8 hypodermal cell, fuses with hypodermal syncytium
Identifier: WBbt:0004790
Parent terms: is a hyp7 precursor cell
